# adult multiglomerular antennal lobe projection neuron L1 adPN

Organism: Drosophila melanogaster
Source: Alliance of Genome Resources curated wild-type expression

Multiglomerular adult antennal lobe projection neuron of the adPN lineage. This is the 17th cell type to be generated post-embryonically by neuroblast ALad1 (Yu et al., 2010). Its innervation targets include parts of glomeruli DC3, VC3 and VM4.

Genes expressed here (1):
- acj6 (abnormal chemosensory jump 6): (adult stage, in situ reporter) PMID:20808769

Identifier: FBbt:00100370
Synonyms: poly[L1] adPN
Parent terms: is a adult multiglomerular antennal lobe projection neuron adPN
